Organism: Xenopus laevis
Source: Alliance of Genome Resources disease annotations
Evidence codes: IEA electronic annotation

Associated genes (1):
- gins3.L (GINS complex subunit 3 (Psf3 homolog) L homeolog): implicated via orthology, IEA based on GINS3 (Hsa)

Disease: Meier-Gorlin syndrome 9
A Meier-Gorlin syndrome that is characterized by short stature, microtia, and patellar hypoplasia or absence and that has material basis in homozygous or compound heterozygous mutation in the GINS3 gene on chromosome 16q21.
Identifier: DOID:0051069
Synonyms: MGORS9
Parent terms: is a autosomal recessive disease; is a Meier-Gorlin syndrome
